Organism: Mus musculus
Source: MSigDB 2026.2.Mm, Mammalian Phenotype Ontology

Members (10):
- Arhgap18 (Rho GTPase activating protein 18)
- Col1a1 (collagen, type I, alpha 1)
- Csf2 (colony stimulating factor 2 (granulocyte-macrophage))
- Ddr1 (discoidin domain receptor family, member 1)
- Fbn1 (fibrillin 1)
- Klf15 (Kruppel-like transcription factor 15)
- Lmna (lamin A)
- Mus81 (MUS81 structure-specific endonuclease subunit)
- Pepd (peptidase D)
- Ptgis (prostaglandin I2 (prostacyclin) synthase)

Set: MP_ABNORMAL_AORTA_TUNICA_ADVENTITIA_MORPHOLOGY
any structural anomaly of the outermost layer of the aorta wall, containing connective tissue and collagen and elastic fibers
Exact source: MP:0009871
